CTCFL_K562_hg19_2 (part 2 of 2)
Homo sapiens, Harmonizome dataset ENCODE Transcription Factor Binding Site Profiles

Set type: transcription factor binding site profile
Association: gene-transcription factor binding site profile associations by binding of transcription factor near transcription start site of gene in cell line
Measurement: transcription factor DNA-binding by ChIP-seq

Genes, continued:
RDH10, CLDN1, PTPRT, COXFA4L2, ZNF70, POLG2, C20orf96, PARL, EID2, ZFP69B, DYNLT4, COTL1, IFITM2, ZXDC, MRPL12, SNX33, PXYLP1, VMA22, ZSCAN5B, RPL11, DMTN, DOP1A, MRPL40, RUSC2, NUDT17,
ZNF507, RNF144A, ABCD1, HIPK2, KRT8P41, CYFIP2, MAPK1, ANTKMT, DEDD2, CGB7, EXT2, LOC100505658, GCHFR, LOC648691, TRAF4, CR2, CPNE7, LTB4R2, GALNT4, OSGEPL1, PPARA, CCNO, RAB1A, RAN, RRP1,
SLC13A5, ELP1, NDC1, LINC02870, COMMD9, FXN, RCC2, MCM10, POLR3H, PRR23B, HTT, SPACDR, TBX18, SLC23A3, GJD3, BPTF, KAT5, TANGO2, HS1BP3, KATNBL1, ENDOG, CHAF1A, IGBP1, TTLL12, FUCA1,
EPOR, HNRNPF, ZNF777, LOC100132352, TMEM145, MIR3663, ITGA3, DDX11L2, DUSP1, LINC00273, TM7SF3, CCDC117, ARIH1, TFAP4, MECP2, ATG16L2, ZC3H13, RHBDL1, MSL3, MIR769, ADAMTSL5, EXTL3, SPR, RABGGTA, SMIM29,
NMT2, EPB41L4B, PPP2CB, MAP3K10, MSC, SETD1A, GGA3, ETV1, SUZ12P1, ZNF256, ZDHHC5, RAD21-AS1, MRM1, FUOM, HSP90AB1, SNORD4B, SYMPK, LETM1, KIAA1191, ARHGEF1, HPCA, C5orf22, NPBWR1, SCAP, RBM19,
API5, C9orf50, PPP3CC, MIR3124, PTK2, DDX47, NDUFAF3, ZNF341, SH2D4B, TRIM58, LGI4, PATZ1, PRRT1, PHTF2, THRA, TMEM267, HMGA1, MTMR6, ANKRD17, NPAT, GULP1, PRKAG1, ISY1, SAE1, CEACAM8,
NAA80, ARFGAP2, DNMT3B, ARHGAP4, SYS1-DBNDD2, FAM20B, CNPPD1, DDX52, RNPEPL1, H1-10-AS1, PLEKHG2, S100A1, HSPA5, CAPRIN1, DOC2GP, GPR19, SNORD115-22, CYP4V2, DMAC2, CTU1, ABITRAM, OMA1, MYCBP2, HLX, MRPL58,
PMPCB, BMPER, PLEKHJ1, KREMEN2, BATF3, UBE2Z, ZSCAN29, ZNF767P, GABBR2, HEXA, PPARD, PRSS30P, H2AC6, ACVR1C, TTF2, TMEM192, GALNT16, PCDHA12, IL17D, PPA2, ANXA2, PILRA, DNAAF10, CDIPT, MAP3K3,
SUPT3H, CMIP, FAM24B, PPP6C, TMEM255B, CALB2, ATP6V0E1, GRIN2A, HNRNPDL, ENTPD6, TP53I13, E2F2, SATB2, ADPRM, RPP25, SLC39A1, VSTM4, H2BC4, SNAI1, CT62, NIPAL1, MIR3074, GRAMD1C, HNRNPUL1, CEP85,
MIS18BP1, NOC3L, DVL1, TMBIM1, PPP1R14B, ADCY5, MIPEP, PREP, TPT1, RPRD2, ASF1B, PALS2, GLIPR2, NSMCE4A, MRPS7, TEAD3, MDM2, H2AZ2, RANBP9, POLR2H, THAP8, CHD1L, KHNYN, RFX7, REX1BD,
SNAPC2, SCNN1G, TMEM39A, SNAPIN, PIP5K1C, SLC18B1, RPLP2, DDX20, CYB5R1, ZNF398, NFIL3, ITPK1, MIR4666A, SLIRP, ARHGAP11A, RBM45, MIR1224, WT1, RPL7, CCDC7, LOC100499194, BICD2, PMVK, MIR92B, MIR1908,
GYS1, KHDC1, MIR937, ACTL9, SIRT5, ZC4H2, SNHG12, VPS13A, PLK3, NUSAP1, KRI1, PIPOX, RPL26, AGO2, CIAO2A, DDX21, ANKRD50, ALDH1A2, CASP6, PTPRM, UBR2, HIP1, LRP11, PTP4A2, DHX8,
SHLD2, TXNDC9, PATL1, SEPTIN9, GAMT, SNORA71E, NKIRAS1, FABP5P3, POMK, KDM1B, CPNE2, SEC13, ATG101, TLE5, FLT3LG, SLC2A8, CSNK1G1, GTF2I, TTC9B, RTN4RL2, C1RL-AS1, CCPG1, CPNE4, YY1, DAD1,
MRAS, UBE2Q2P1, TRADD, SLC22A17, BBS10, RNU11, EGR3, ATP8B3, CBLL1, SAMD3, NRF1, CAMKK2, SUGP1, FAM111A, ALAD, USP36, TMEM170A, ERGIC3, MAP2, PCTP, NDUFA8, PRPH, OGFR, SF1, MRPL38,
XTBD1, FAM50B, CBX4, SYNM, ATP8B2, MIR4750, ZBTB39, HSCB, MPV17, ZNF593, NR6A1, SLC25A38, ARL4A, SARAF, SNX3, WSCD2, CFLAR-AS1, VEGFA, C6orf120, RNF7, SOCS2, SAAL1, TMEM256, CDC73, BCAT2,
SPN, ZNF282, EHD1, KHK, TRIM5, CD55, RRP7A, HPD, PCYT2, ICMT, SYNGR4, AP1S2, FAM217B, METTL14, LINC02908, HDAC5, TMEM164, LOC100131655, THOC3, EOGT, WIPF2, ANKRD13D, CFAP61, CDKN2D, POLM,
MYL12B, AVPR1A, GDF15, PNO1, APOO, CT55, FGF2, RPL10A, ABHD14A, STING1, JRK, RARS1, KIAA1328, MARCHF3, THAP11, VPS25, RNF123, ZFP36, C8G, IFI35, DIPK2A, EMC9, ZYG11A, NFASC, MIR1181,
RPL41, CENPO, DDIT4, ODAD1, SMARCB1, ZC3H10, ZYX, ZNF576, SNORD139, SLC48A1, DDX18, SLC25A10, PDE5A, PARVA, ALKBH1, JAGN1, NSUN4, ZNF761, CFAP276, POLR2J2, TIMCC, SKIL, RBM22, SAMD4B, DBIL5P,
OC90, RBM38, WDFY3, PARP1, NEFH, C9orf40, RTN4RL1, NOMO3, H3-3A, MORC1, SCAF11, MERTK, LSM4, WDR18, SNRPD1, SEMA5A, RBM17, MIR184, NLRX1, MYO5A, RASAL1, F2RL3, CCDC85B, INTS14, ACY1,
ZBTB7B, FAM76A, RMDN1, ZNF7, CTSZ, CEP57L1, SMIM13, WDR73, LOC399815, ADCY4, HSD3B7, USF2, RPRML, SPATA31E1, MOGS, ADAM15, TPGS1, PSCA, NME3, ARFGEF2, B3GAT3, FXR2, MIR1226, SLC6A9, RREB1,
NOTUM, LRIG2, HCG18, SOD3, HNRNPLL, EEF2, CCR10, UNC13A, H3C2, TMTC4, GLCE, POC1B, RAB3IP, MIR3610, HARBI1, GEMIN8P4, ANKS6, CDKN2C, CORO2A, PRSS50, KANK1, APP, MIR17HG, CCDC6, CTCFL,
KLHL5, OAZ1, C10orf90, SLC19A1, TSEN54, EZR, CATSPERD, FANCA, BOLA3-DT, TMED3, RSL24D1, XKR8, FLJ36777, SRSF9, ATP5ME, CSDC2, RPS20, STEAP1, MIR223, HIF1AN, H2BC26, ACCS, ZNF747, ZNF219, METTL25B,
RBM15B, EN1, VPS35, IGFLR1, SPOCD1, PTHLH, SNAP29, DENND1C, PRPS1, TMEM51, TSLIG3C, MIR4697, BAMBI, ABHD14B, MTX1, ACOT7, DNASE1, MIR3648-1, PUS7L, MIR4664, MIR24-1, LOC153684, C1RL, PEG10, SMIM45,
AZI2, UBE3D, MAN2A2, DRC2, MSI1, SYNGR1, NRN1L, MFSD11, KLF16, TRAPPC8, CXCR4, MAP3K6, AIG1, GUSBP1, HHEX, C11orf96, EIF4E, PKD2L2, GPRC5B, GGT7, MTDH, GP1BB, PPM1F, HS3ST2, AHCY,
SLC1A4, CREBRF, RUFY4, SETDB1, LHPP, GAK, TLE3, CA14, LPCAT3, PSMD1, RINT1, FAM9B, ACOT13, MIR770, NUP98, TP53, C4orf46, INSRR, MIR3913-1, ZBTB8A, WDR6, VPS13D, HAUS3, SLC38A1, ZNF771,
TSC22D3, SYCE3, ASAP3, IL10RA, RPUSD2, SECISBP2, TLN1, SYNGAP1, APOA1, SENP1, H4C2, DAB2, FTSJ3, SMAD4, GFI1B, CKB, COG8, UBE4B, SNAPC5, ZNF800, MTHFD2, PKN3, WSCD1, RP9, HBQ1,
KCNN4, FGF19, PITPNM1, RSBN1, TMED5, TMEM141, TMEM94, STK26, NR1H3, TSPAN12, ACOT11, JUND, MTHFD1L, SGF29, GARIN1A, TEF, PARP16, RAB6A, LOC100506023, MIR9-1, LRRC37A3, ZNF425, SRSF2, CBS, SDHA,
VPS13C, PSD3, MAGEB2, STK36, DUSP12, URB1-DT, RNF170, TMEM38A, MELTF-AS1, MTCH2, CRKL, RXRA, SLC29A3, NOL7, NASP, SLC35B1, M6PR, ILK, ACTL8, TMEM116, ADAMTS7, SFRP5, LRIG1, EPHB3, ILDR2,
HGS, LARP7, CXCL2, TUBB2A, RNF139, ZNF417, EIF2B4, SACK1D, POGK, FOXK1, AASDHPPT, BAG1, FLT4, PAGE1, PRIMPOL, NME9, PPP5C, BMF, LUC7L2, MESP1, TK1, WDR88, FAM222A, CYC1, SIRT1,
CD2AP, TSPOAP1, SIK1, THEM6, MIR1322, ZNF436-AS1, PDXK, VNN1, ZNF266, SLC37A3, GNAZ, MON1A, DDX6, VEGFB, NIT2, PDGFA, TMOD2, MGC72080, MYRF, SRSF4, LOC253044, SLC25A5-AS1, SLC31A2, PITPNC1, FRG1,
TFR2, SH2B3, PXT1, TMEM260, OPTN, H2AC15, PRR5, YPEL1, CXCL3, LCN2, USP31, DNAJC16, PRR7, ZBTB11, ORC2, CNOT10, SNORD116-9, KCNH1, ADRA2B, DHRS12, MIR1915, MDP1, POM121, PABPC1, STAG2,
PBLD, NEUROG2, CBX3P2, C1orf115, ETFDH, GNPAT, PINK1, LOC100130691, ST6GAL1, VPS33A, PDE7B, NFATC3, B3GNT2, TOP2A, SELENOM, NUDT8, PIGH, RAB11A, GPCPD1, CELSR3, TRPC4AP, ATP5MC2, NES, NMNAT3, AMFR,
PLSCR3, CCNE2, UBALD1, SLC4A2, RRP8, RAP1GAP, XK, NPPC, JMY, ERMP1, ADAM19, FADS3, MRPL54, LSS, DHRS4-AS1, LDHC, CRABP2, LOC100287944, AKR7A2, ZNF638, BZW1, N4BP2, L2HGDH, ZBTB17, MIR3615,
DYNLL1, HAPSTR1, SLC38A5, SMIM8, ZFYVE16, SLC4A8, MAFG, BOLA3, HOXA5, STPG1, RSPH6A, COPG2, SLC30A5, ACAT1, EPB41L4A-AS1, AHDC1, AKR1B15, MIR3128, CDK9, OXLD1, GRN, RBIS, GADD45B, ACVR1, TIGD6,
TMOD1, MBOAT1, PCDHGA6, EGLN2, ARHGDIA, SLC20A1, POLR3G, CAPZA2, RPL32, NANOS1, ZNF185, POC1B-GALNT4, UIMC1, MIR138-1, ZNF253, SERPINB9, VPS36, FAM89B, HSD11B2, RGL2, ELAPOR2, VILL, XPOT, KCTD15, NEAT1,
RAPGEF3, THOC5, RHPN1-AS1, DNPEP, SLCO6A1, LOC344967, FASN, RPL36A-HNRNPH2, FZD5, GABRA5, FTCDNL1, TMEM51-AS1, METTL26, COG1, PALM3, BCR, MST1, SRRM3, ARL16, ATAD2B, SLC22A23, SEPHS2, RHOF, PTS, XRN2,
DUSP28, ADRM1, KIF1B, SMYD5, ACO1, ZBTB45, ARL6IP1, NDUFV1, BAZ1B, CYB5D1, USP3, TSEN34, LOC100630918, ANXA7, PFKFB4, BIRC2, SYNRG, FNDC5, MIR3191, MINDY2, EEF1AKMT2, DGKA, COPZ1, SRPK3, LOC93622,
NBN, ANKRD31, B4GALNT1, ANKH, HOXA10, MATN2, CCSAP, FOXD1, MECOM, CDKN1C, PRMT1, SLC35B2, CATSPER4, NETO2, FBXW5, RNF217-AS1, EPB41L4A, ANKRD20A2P, ACSM1, PAQR4, ELAPOR1, TPMT, HOXA9, MORF4L1, PSMB7,
COL13A1, NDUFAB1, DECR2, ADCK5, MIR29A, RFFL, IDUA, MAN2C1, UCHL3, VBP1, PLCB3, ODAD3, NTHL1, TSKS, RGS10, TNFRSF10D, CTDSPL2, TIPRL, SLC25A4, ADD2, TPR, ARHGEF16, GTPBP10, CAB39, VPS37D,
PCNT, SLC35E4, DYNLT2, RHOT1, MIX23, TEX19, FOXH1, GRWD1, USF3, AQP11, DENND6B, KIF27, KPNA6, KCNA2, LZTR1, CSDE1, KDM2A, DBNDD1, PGBD2, TCF7L1, TERT, MAPK11, PLAUR, C21orf58, GDAP1L1,
SP9, HCN2, COMMD8, MANEA, CHCHD5, ZBTB21, MAP7, FTH1, CREM, FKBPL, SDF2L1, PAFAH1B2, CACNA1H, PTPN9, MIR4540, DET1, TALDO1, LMBRD1, SNORA71D, XIAP, DRC8, STK10, TRAPPC14, RASGRP1, STRADB,
ELOF1, IBA57, MIR130A, DSC2, ATL2, CD14, BRF2, AP3S1, BLOC1S1, LOC100128993, GTPBP3, CDHR2, FHL3, NXF1, MYLIP, ADGRB2, MIR3618, PFKP, CRPPA, LRRC34, GIGYF2, TSEN2, ACSF2, CCSER2, CDK5,
ELOVL2, PRKAB2, RPP25L, BRAT1, MAPK8IP3, DNMBP, PLD3, ETS2, SNORA17B, CXorf58, SNX9, PPIL6, TMEM44, MIR145, TRIM14, CNOT6L, MED20, RSRP1, ANKRD6, MIR4291, CDC42EP1, SHBG, THOC6, RFK, ETF1,
CILP, AMDHD2, LCE3A, MIR3960, RNF213, RELN, KIAA0513, DPH7, ZNHIT6, HNRNPH1, APOL5, FDX1, CCNL2, TP53BP2, TEN1-CDK3, ZHX1, ZNF250, MIR181C, WDR70, BIRC3, FYCO1, USP2, DHRS13, STX10, CNOT2,
AP3M1, EI24, LOC113230, FZD7, PNPLA6, CATSPERZ, OXR1, VEZT, ITM2C, GPER1, ZNF354B, PRKCG, RNF207, CASP2, IL27, RHOT2, BCOR, MBOAT7, VPS18, RPL38, TIGD2, TRMT112, RTL8A, HINT3, ACTL10,
PRMT2IP, HYAL3, BRAP, PI4KA, TACR1, ZNF594, RNASEH2B, NDUFA6, RAD51, PSMD9, UQCRC1, GLIPR1L2, BCL7C, MPP2, SIVA1, YDJC, LONP1, MACO1, EIF5, H4C5, CCDC18, PWWP2B, HDAC11, MESD, SNORA7A,
ZC3H7A, SPAST, DAGLA, PLEKHA7, CSNK2A2, G3BP1, PRKCQ, UTP25, DNAH7, TRIOBP, ACSL1, IKBKE, TM9SF3, INHBE, STN1, NT5DC2, ZNF843, MIR4505, CELF1, BBS2, OR2L13, MIR663B, ESRRA, SNHG20, RPS17,
WASL, MIRLET7I, STXBP4, MARCKS, TXNRD1, HNRNPH3, PNRC1, MSRB2, PIGO, ATP2A1, RLIM, ABHD14A-ACY1, XKR9, MATN4, MCM3AP-AS1, SEMA3F, MIR4647, RPL36, EGR2, ZNF764, CTNNA2, ANKLE1, NDRG1, ARVCF, MIF4GD,
ADORA2B, USPL1, MIR4784, GTF3A, RAB3IL1, SYS1, GPR39, TMSB4X, SH2D6, AP1AR, PABPC1L, LOC284080, ARF1, KDM2B, ARL15, KHDRBS3, SSBP1, SLC35F2, RPL18A, RTN3, METAP1, GDPD5, CXCL1, DSG2, GPR108,
LAPTM4B, NBPF1, EIF1, TJP1, ZNF786, ALG8, SPMIP4, DEF6, UNC45A, KAZALD1, COL1A1, SSX2IP, MCEMP1, DEFB121, USP15, SPRYD4, CBFB, EML3, WASHC2C, UST, ZNF555, TNFRSF13C, MYO18A, UBAC1, ABCD4,
ZNF189, TLL2, SGTA, USO1, ANKRD10, ZBBX, PEX7, CCDC107, BCL2L1, POU6F1, COX14, NUDT3, AZIN1, NICOL1, PPP1R16B, PKP4, ZNF436, GPATCH1, DYRK2, SFI1, NMU, E2F3, TMEM63A, TBX6, FHIP1B,
NUP210, MARCKSL1, EARS2, SRRT, TUT4, SNORD83A, ZFPM1, UBR7, C11orf24, GTF2IRD2B, EPHA2, NXPH3, COPS5, METTL9, HLCS, UBTF, BCAR3, YJU2, ZNF511, SQSTM1, HDLBP, LOC100132891, TMEM132E, CRB2, CASP3,
DDAH2, TCEAL1, DFFB, REDIC1, TEX261, BLM, DYNC2I2, LINC00029, CHEK2, ACP2, MYOM3, SLC15A4, REEP5, NECAB3, MEAK7, POR, PTMA, LRRC41, FNDC8, ATG13, CD8A, GPRIN1, PARP6, NXPH1, KCTD12,
SEPTIN2, GMEB1, KLHL21, AAMDC, AGTRAP, NCKAP1, L1CAM, LAMTOR2, CNOT8, TAF10, SSRP1, GBX1, CENPB, ALOXE3, SGCE, TMEM272, MIR3188, TBP, MIR143, C19orf12, MYH7B, TAF15, ASAP2, FAM53B, RPS14,
INO80C, THOC2, PRSS38, PRCD, CCDC50, RAB26, PCDHA11, MXD3, AP5M1, CIB2, VASP, ERP29, DGAT2, MLH1, CAMTA1, QDPR, LETMD1, ZRANB2, TRIM24, MTMR3, ZBTB34, TINF2, AKAP8L, FAM50A, MIR3190,
USP32, ISL2, ROR2, SLC22A8, NYAP1, SRC, L3HYPDH, SERPIND1, PAFAH2, ZDHHC1, C6orf89, ZSCAN25, NUP205, PPP4R3B, FBXL9P, WBP4, STX1A, MRPS34, ADAM30, LINC00226, METTL25, ACTR3C, IRAG1-AS1, DCAF17, ENTREP3,
SHC4, DNAJC11, MAGEA8, OSTCP1, SDHAF2, MRPL17, DESI1, ARMC5, ZNF319, OLFML3, RND3, RSAD1, ORAI1, H2BW1, SPSB2, HIPK1, RASIP1, TRIM37, SLC33A2, ZGPAT, NFU1, CRLF3, NEIL2, EHD2, ECD,
TTC32, ZNF22-AS1, GUSBP4, CHMP5, ACAD10, HOXA10-HOXA9, PCGF5, RBSN, EXOSC8, KDM3B, BMP1, ZNF717, DMXL2, HNRNPU, MTFR1L, PSMC5, PDCD10, SP1, MACROD1, KIF11, SLC9A1, CORO1C, LINC01011, RPL5, PPP4R2,
EIF2D, LIMS1, JADE3, RHOQ, CREB3L2, KCNJ6, NUS1, CT45A6, RNF141, MRFAP1L1, ATP6V0B, LIN7B, QSOX1, TUBA1B, RRAD, ALG3, RUSC1-AS1, HIC1, CHD7, CSPP1, LOC100287042, COQ2, DRD1, ZNF518B, KCTD11,
TUG1, HMCES, NQO2, MOV10, DOK2, PCDH8, IZUMO4, USP22, RTKN, TEN1, ZMYM3, LEO1, FAHD2A, LGR6, SYNJ2, EVC2, ASB1, RNU5E-1, EID2B, RNF215, IKBKB, CYB5R4, TSPAN33, MRGPRG, MIR1915HG,
CHEK1, SF3A3, ZW10, LRCH1, SLCO3A1, SNRPC, FRS2, PTGER1, CLYBL, INO80, LTBP2, SRP54, SMCO4, LIMK2, SSBP4, ODR4, GOLGA8A, STK17A, ZFP64, ARL8B, APBA1, NABP2, EIF4E2, RRBP1, AAAS,
GALNT15, WNK1, GLTP, TSFM, ST3GAL4, KDM7A, NALF1, SARS2, GRIN3B, YME1L1, GPR3, DRAM1, PITX3, CRTC3, CPSF7, CAV1, APOA5, DHRS4, HGFAC, PPP1R3E, NCOA5, MAN1C1, NR4A2, PCDHB10, NDUFB10,
PDRG1, RIF1, ADPRS, NUCB1, KLK10, ELFN2, AP2A2, MTF1, FLJ13224, DSN1, CEP104, ARHGEF17, CPNE5, TSPAN14, FAM199X, UQCC2, ADK, KCND1, PLOD3, KCTD20, WHAMM, SYT12, PAX6-AS1, DOK3, ASCL2,
LHFPL7, CYP1B1, ELP6, PRPF18, RAB1B, ZFC3H1, PSD4, STAM2, ATG12, CCDC148, SLC32A1, ACTR1B, TIPARP-AS1, COL19A1, TRIP10, SNORD36C, RETREG2, ALDH4A1, ABI1, HMCN1, CAPN5, MAP1LC3C, PCNA, FOXO1, CALCB,
FIBP, DNAJB14, ARL2, REV1, TRAPPC6A, ADSS2, VPS26A, STEAP1B, ADAMTS10, PALM, CYP26A1, SPIN1, GUCY1A2, MCM3, TGM2, SCN8A, CHRND, SLC25A17, PDS5A, SCAF8, BLOC1S4, MAP3K20, AGAP3, HM13, EPC1,
GCFC2, CLPB, GLI1, ST6GALNAC4, PTDSS2, CETN4P, GCH1, FHIP2B, HIRA, GPRASP2, MGAT4B, RNU12, PPIL4, DPP8, TBL3, MIR1306, RSKR, MTIF2, MCTP1, CLCN3, GTPBP4, MYO19, MYCL, ASB8, XPO6,
MAP2K2, RPSA, SGSM2, CYP20A1, TMEM230, SF3A2, ZC3H12C, CDKN2AIP, MIR375, ZNF326, LPIN1, TBC1D10B, TPD52L1, ABHD3, SCNN1A, SGPL1, CHRM1, PCSK7, YWHAG, SIRT4, XRCC6, ZC3H6, EOLA2, RHEB, TCHP,
SNX15, PTMS, SNORD124, FICD, MALAT1, ZNF212, NGFR, ZNF592, ALDH9A1, SPATC1L, ZNF821, CARNMT1, STUB1, ANKRD19P, LRWD1, ABHD8, NALF2, RPS6KA1, IL36B, MTRES1, ARIH2, TCL1A, ATP7A, MBTPS1, CSF3,
MIR484, MAP2K7, PANK2, CENATAC, TOMM22, RAB2B, MRGPRG-AS1, ESPN, RRP9, IMP3, LOC283335, B3GALNT2, ING5, CREB3L4, CLGN, CSK, CCDC63, DCTD, CDC16, C20orf141, MC5R, NDUFAF4, USP47, LIN54, SEMA4C,
MYC, STK24, H3P6, GPR176, RELT, CRACR2A, SCARNA2, ZNF584, MYH16, DTX4, IL19, LYL1, RBM15, ZFYVE9, PLPPR2, TRAM1, DOCK9, PKN1, ZNF788P, FBXL19-AS1, ISG20L2, C2orf72, OSBPL3, TSC2, PAX9,
DCTPP1, SNHG7, DCAF16, RAB3B, SLC30A4, NSG1, MT1DP, RBM39, FZD4, EPM2AIP1, NME4, GGT8P, ZNF396, TECTA, ESYT2, IDS, SLC30A1, USB1, KLF14, RBM10, AP5Z1, GDF11, CD82, SLC37A4, LOC644838,
NTAQ1, ALS2CL, RAB3GAP2, FBXO17, ARFRP1, DUSP9, SLC35G1, MAGIX, DPY19L1, SH2D4A, MIR3131, PCDH1, IGSF9, EHBP1L1, TMEM250, MED13, UBQLN1, TMBIM4, COQ10A, DTX2, FZD8, MESTIT1, CGB1, WT1-AS, HAUS5,
ANKRD36, LOC148413, GEMIN4, MYL6, MCIDAS, MTHFS, MIR4531, ELL, LOC100506746, MC1R, TLCD4-RWDD3, ATXN3, POLR2C, TMC7, MYSM1, MRPL57, PAX6, ATF1, DECR1, PRTFDC1, COPS7A, ZSWIM8, BORCS5, CCNT2, ZNRD2,
ZNF580, IPO7, CPSF1, LRP10, FAM53A, ZNF197, TLR5, CCNJ, SLC26A2, HADHA, COBLL1, LINC02716, SLC39A8, CDC14B, RBBP5, DCUN1D4, ATF4, LPXN, IER2, THRB, FTX, PAK4, TOMM20L, MAPK9, KCNE1,
SPRED2, HAUS6, MATCAP1, SCRIB, IRAK4, ABHD15, FIS1, REPS1, TRMT2A, UBAC2, POLR3A, SLC26A5, HOOK3, MTMR9, TONSL, TTC21B, RBPJL, LOC100190940, FOXA2, TAF8, TOR4A, FNDC1, CRELD1, PCBD2, DUS1L,
GRK5, GORASP2, LXN, GRIK4, MCFD2, ZC3H12A, ANKMY1, HIF3A, GPC1, ZNF706, CCBE1, TBC1D24, DIP2B, AK4, CBX8, COMTD1, LOC284009, AFTPH, POP1, SGMS1, PRELID1
